pathogen induced gene expression variant
Caenorhabditis elegans, WormBase phenotype annotations

Gene expression of an animal is not influenced by the exposure to disease causing agents in the same manner as control animals.

Identifier: WBPhenotype:0001857
Parent terms: is a gene expression variant; is a organism pathogen response variant
Child terms with annotated genes: pathogen induced antimicrobial gene expression variant (352)
Further genes annotated only to more specific terms: 347

Genes whose perturbation gives this phenotype (24):
- zip-2 (Transcription factor zip-2): (RNAi) WBPaper00035891
- gei-17 (E3 SUMO-protein ligase gei-17): (RNAi) WBPaper00035891
- nsy-1 (Mitogen-activated protein kinase kinase kinase nsy-1;mitogen-activated protein kinase kinase kinase): (allele) WBPaper00035315; (RNAi) WBPaper00041790
- unc-31 (Calcium-dependent secretion activator): (RNAi) WBPaper00067603
- sta-2 (Signal transducer and activator of transcription b): (RNAi) WBPaper00038424
- 21ur-15583 (ncRNA): (allele) WBPaper00035315
- fshr-1 (G-protein coupled receptors family 1 profile domain-containing protein): (RNAi) WBPaper00067603
- unc-13 (Phorbol ester/diacylglycerol-binding protein unc-13;Protein kinase C): (RNAi) WBPaper00067603
- hsf-1 (Heat shock transcription factor hsf-1): (RNAi) WBPaper00035891
- sek-1 (Dual specificity mitogen-activated protein kinase kinase sek-1): (allele) WBPaper00035315; (RNAi) WBPaper00041790
- elt-2 (Transcription factor elt-2): (RNAi) WBPaper00035891
- atf-7 (Transcription factor atf-7): (allele) WBPaper00036008
- egl-18 (Putative transcription factor egl-18): (RNAi) WBPaper00035891
- pmk-1 (Mitogen-activated protein kinase pmk-1): (allele) WBPaper00036008
- dve-1 (Homeobox protein dve-1): (RNAi) WBPaper00035891
- tir-1 (ADP-ribosyl cyclase/cyclic ADP-ribose hydrolase;NAD(+) hydrolase tir-1;Sterile alpha and TIR motif-containing protein 1): (allele) WBPaper00035315
- rab-5 (small monomeric GTPase): (RNAi) WBPaper00038424
- hlh-30 (Helix-loop-helix protein 30): (RNAi) WBPaper00067603
- dyn-1 (Dynamin): (RNAi) WBPaper00038424
- nhr-49 (NR LBD domain-containing protein;Nuclear hormone receptor family member nhr-49): (RNAi) WBPaper00067603
- mkk-4 (MAP kinase kinase mkk-4): (RNAi) WBPaper00041790
- tlf-1 (TATA box-binding protein-like 1): (RNAi) WBPaper00035891
- ceh-38 (Homeobox protein ceh-38;One cut domain family member): (RNAi) WBPaper00035891
- set-16 (PHD-type domain-containing protein): (RNAi) WBPaper00035891
